Organism: Homo sapiens
Source: Enrichr library HuBMAP ASCTplusB augmented 2022
Set type: marker genes of a cell type
Resource: https://hubmapconsortium.github.io/ccf-asct-reporter/

Genes (101):
ABLIM2, ADAMTS2, ADAMTS9, ADH1B, ADIRF, ADRA2B, ALPL, ARHGAP8, ARHGEF28, ASAP3, C1orf115, C1QA, CALD1, CCND1, CITED4, CLXN, COL14A1, COL16A1, COL18A1, COL1A1, CPXM2, DCLK1, DIP2C-AS1, DKK3, EFNA1,
EFNB2, ELN, EMILIN1, ENPP5, EPHB3, EPHB4, ERVMER34-1, ETNK2, EXOC3L1, EXOC3L2, EXTL1, FAM171A2, FAM222A, FAM27E3, FCRL3, FNDC4, GAREM1, GDF15, HBA2, HEY2, HSD11B2, HSPA12B, HYAL1, ID1, IGHA1,
IGHA2, IL33, IL34, ITGA2B, ITGB4, KALRN, KIF19, LAMA5, LAMB1, LGR4, LOXL1, MADCAM1, MAPK10, MAPK8IP1, MMRN2, NACAD, NGFR, NNMT, NRG2, OLFML1, PALM, PBX1, PDE2A, PDZD4, PLAC9,
PLEKHA4, RERG, ROBO2, RTN4RL2, SCARF2, SDK1, SELENBP1, SEPTIN4, SHB, SLC16A11, SLC45A1, SLC5A1, SLC7A2, SMARCA1, SMIM10L2B, SP6, SYNPO, TCEAL2, TINAGL1, TJP1, TNC, TNS2, UNC45B, VASN, WDR86,
WNT6

Set: Adventitial Stromal Cell - Spleen
